GO term: regulation of nitrogen utilization
Species: Escherichia coli K-12
Database: Gene Ontology annotations
Description: Any process that modulates the frequency, rate or extent of nitrogen utilization.
Identifier: GO:0006808
Parent terms: is a regulation of response to nutrient levels
Regulates: regulates nitrogen utilization
Child terms with annotated genes: positive regulation of nitrogen utilization (1)
Aspect: biological process
Evidence codes: EXP inferred from experiment; IBA biological aspect of ancestor; IDA direct assay; IEA electronic annotation

Genes annotated directly (4):
- glnD (protein-PII uridylyltransferase/uridylyl-removing enzyme): acts upstream of or within, EXP PMID:2865248 | involved in, IEA
- glnG (DNA-binding transcriptional dual regulator NtrC): involved in, IEA
- PII-1: acts upstream of or within, IDA PMID:10074086; IDA PMID:2874557; IDA PMID:2885322; IDA PMID:7961766 | involved in, IEA; IBA
- PII-2: involved in, IEA; IBA
